Organism: Caenorhabditis elegans
Source: WormBase phenotype annotations

Genes whose perturbation gives this phenotype (3):
- srtx-1 (G-protein coupled receptors family 1 profile domain-containing protein): (allele) WBPaper00032070
- mapk-15 (Mitogen-activated protein kinase 15): (allele) WBPaper00053176
- klp-6 (Kinesin-like protein): (allele) WB:WBVar00600718

Further genes annotated to more specific terms (28):
- arl-13 (ADP-ribosylation factor-like protein 13B)
- arl-3 (ADP-ribosylation factor-like protein 3)
- ccpp-1 (Cytosolic carboxypeptidase 1)
- cil-7 (CILiary localization)
- dlk-1 (Mitogen-activated protein kinase kinase kinase dlk-1)
- dyf-13 (Intraflagellar transport protein 56 homolog)
- dyf-18 (Protein kinase domain-containing protein)
- dyf-2 (WD repeat-containing protein dyf-2)
- dyf-5 (Serine/threonine-protein kinase dyf-5)
- F20C5.11 (uncharacterized protein)
- H01G02.4 (BRCT domain-containing protein)
- inpp-5K (Inositol polyphosphate 5-phosphatase)
- kap-1 (Kinesin-associated protein)
- klp-11 (Kinesin-like protein)
- moag-4 (Modifier of protein aggregation 4)
- osm-3 (Osmotic avoidance abnormal protein 3)
- oxy-5 (uncharacterized protein)
- par-1 (Serine/threonine-protein kinase par-1)
- sql-1 (GRIP domain-containing protein)
- tps-2 (Alpha,alpha-trehalose-phosphate synthase;Trehalose-6-phosphate phosphatase C-terminal domain-containing protein)
- ttll-11 (Tubulin polyglutamylase ttll-11)
- uev-3 (UBC core domain-containing protein;Ubiquitin-conjugating enzyme E2 )
- unc-104 (Kinesin-like protein unc-104)
- unc-116 (Kinesin heavy chain)
- unc-18 (Acetylcholine regulator unc-18)
- unc-69 (Short coiled-coil protein;Short coiled-coil protein homolog)
- unc-76 (MitMem_reg domain-containing protein;UNC-76)
- wdr-60 (WD Repeat protein)

Phenotype: ciliated neuron physiology variant
Animals exhibit variations in any physical or chemical process required for the ciliated neuron to carry out its normal functions or activities or be able to perceive and respond to stimuli, compared to control animals.
Identifier: WBPhenotype:0000851
Parent terms: is a neuron physiology phenotype
Child terms with annotated genes: intraflagellar transport variant (24); ciliary localization defective (5)
